# Double ureter

Organism: Homo sapiens
Source: Enrichr library DisGeNET
Set type: genes associated with a disease
Resource: https://www.disgenet.org

Genes (16):
AXIN1, B3GLCT, CPT2, EYA1, FOXC1, FUZ, GPC3, GPC4, GREM1, LMNA, PORCN, ROBO2, UPK3A, VANGL1, WNT5A, ZMPSTE24
